Phenotype: utilization of sulfur source: absent (sodium sulfate)
Species: Saccharomyces cerevisiae S288C
Database: Saccharomyces Genome Database phenotype annotations
Parent terms: is a utilization of sulfur source: absent

Genes whose perturbation gives this phenotype (1):
- SUL1 (sulfate permease): unspecified, classical genetics, mutant is unable to utilize sodium sulfate as sole sulfur source PMID:7616962
